BIOCARTA_ERK5_PATHWAY
Rattus norvegicus, MSigDB C2, Enrichment Map gene sets

Note: members projected from human orthologs

Genes (12):
- Mapk1 (mitogen activated protein kinase 1)
- Pik3r1 (phosphoinositide-3-kinase regulatory subunit 1)
- Akt1 (AKT serine/threonine kinase 1)
- Mapk3 (mitogen activated protein kinase 3)
- Plcg1 (phospholipase C, gamma 1)
- Creb1 (cAMP responsive element binding protein 1)
- Ntrk1 (neurotrophic receptor tyrosine kinase 1)
- Pik3cg (phosphatidylinositol-4,5-bisphosphate 3-kinase, catalytic subunit gamma)
- Shc1 (SHC adaptor protein 1)
- Rps6ka1 (ribosomal protein S6 kinase A1)
- Hras (HRas proto-oncogene, GTPase)
- Grb2 (growth factor receptor bound protein 2)
